Organism: Rattus norvegicus
Source: Alliance of Genome Resources disease annotations
Evidence codes: IEA electronic annotation

Associated genes (1):
- Cox15 (cytochrome c oxidase assembly factor COX15): implicated via orthology, IEA based on COX15 (Hsa), COX15 (Sce)

Disease: mitochondrial complex IV deficiency nuclear type 6
A COX deficiency, infantile mitochondrial myopathy that has material basis in compound heterozygous mutation in the COX15 gene on chromosome 10q24.
Identifier: DOID:0080358
Synonyms: CEMCOX2; COX15-RELATED CONDITION; fatal infantile cardioencephalomyopathy due to cytochrome c oxidase deficiency 2; MC4DN6
Parent terms: is a COX deficiency, infantile mitochondrial myopathy; is a autosomal recessive disease
